Organism: Xenopus tropicalis
Source: Gene Ontology annotations
Aspect: molecular function
Evidence codes: IEA electronic annotation; ISS sequence or structural similarity

Genes annotated directly (2):
- slc16a12 (solute carrier family 16 member 12): enables, ISS
- slc16a9 (solute carrier family 16 member 9): enables, IEA

GO term: creatine transmembrane transporter activity
Enables the transfer of creatine from one side of a membrane to the other. Creatine is a compound synthesized from the amino acids arginine, glycine, and methionine that occurs in muscle.
Identifier: GO:0005308
Parent terms: is a monocarboxylic acid transmembrane transporter activity; is a modified amino acid transmembrane transporter activity
